microRNA set: cellular response to thyroid hormone stimulus
Species: Mus musculus
Database: miEAA, miRPathDB GO Biological process mature

microRNAs (12):
mmu-miR-135a-5p, mmu-miR-135b-5p, mmu-miR-23a-3p, mmu-miR-23b-3p, mmu-miR-34a-5p, mmu-miR-34c-5p, mmu-miR-449a-5p, mmu-miR-449b, mmu-miR-449c-5p, mmu-miR-511-5p, mmu-miR-532-5p, mmu-miR-582-5p
